# mmu-miR-2861

Organism: Mus musculus
Source: DIANA-TarBase v9

Genes raised by the microRNA, by Western Blot, qPCR (1):
Mettl17

Targets supported by Western Blot, qPCR (1):
Hdac5
